Compartment syndrome
Homo sapiens, Enrichr library Rare Diseases GeneRIF Gene Lists

Set type: genes associated with a disease
Resource: https://www.ncbi.nlm.nih.gov/gene/about-generif

Genes (200):
ABCA1 ABCB1 ABCC2 ABCG2 ACTN2 ACTN3 ADA2 ADIPOQ ADM ALDH2 AP3B1 ARL13B ATP7A B2M BACE2 BLM BMP4 BMPR1A CAB39 CACNA1C CALCA CARD11 CASP12 CAV3 CBL
CC2D2A CCL5 CCR5 CD19 CD274 CDC42 CDC73 CDH1 CDK5 CDKL5 CEBPA CEP290 CETP CLCN5 CLEC12A CNTNAP2 COG7 CR2 CRP CTLA4 CTNS CTSC CXCL13 CXCL8 CXCR4
CYP2B6 CYP2C19 CYP2C9 CYP2D6 CYP3A4 CYP3A5 DCLRE1C DCTN1 DCTN2 DLK1 DLL1 DLL4 DNAAF2 DOCK8 DPYD DYRK1A DYSF ENO1 ERCC6 EZR F12 F3 F5 FERMT1 FH
FOLR1 FOXE1 FOXP3 FXN GATA1 GATA2 GDF15 GH1 GKN2 GLRA1 GRM5 GSTM1 GSTP1 GSTT1 HAMP HPS1 HPS3 HPS6 ICAM1 ID1 IFNAR1 IGF2R IL15 IL1RN IL2
IL6 IL7 INPP5B INSL3 IQCB1 KCNH2 KCNJ2 KIR2DL3 KIR2DS2 LRBA LYST MAF MAP3K3 MAPK8 MCRS1 MECP2 MEN1 MICAL3 MIOX MIR22 MKI67 MLH1 MSN MYO5B MYO7A
NBR1 NEUROD1 NFKBIA NFRKB NINL NIP7 NOTCH2 NOTCH3 NOTCH4 OCRL ODAD2 ODAD3 OFD1 OPRM1 PCSK9 PDCD1 PDCD1LG2 PDE2A PDE5A PIK3CD PIK3R1 PINK1 PKP1 PRDX4 PRKG1
PRKN PRNP PROCR PSMG1 RAB8A RCAN1 RELA REST RET ROS1 RPS6KA3 SELL SF3B1 SFTPD SHOX2 SLC26A4 SLC35C1 SLC46A1 SMAD4 SPARC SPINK5 STAT1 STAT3 STK11 STK26
STRADA TET2 TFEB TFPI THBD TIMP1 TLR4 TNF TP53 TP63 TPM2 TREX1 TRIB2 TTPA UGT1A1 UHMK1 VAC14 VCP WAS WDR35 WT1 ZBTB32 ZHX1 ZHX2 ZHX3
